# emt

Organism: Homo sapiens
Source: Harmonizome dataset GeneRIF Biological Term Annotations
Set type: biological term
Association: gene-biological term associations from literature-supported statements describing functions of genes
Measurement: association by literature curation

A transition where an epithelial cell loses apical/basolateral polarity, severs intercellular adhesive junctions, degrades basement membrane components and becomes a migratory mesenchymal cell. (Gene Ontology, GO_0001837)

Genes (305):
ABCG2, ACVR1B, ADIPOQ, AHR, AICDA, AKT1, AKT2, AKTIP, ALKBH2, ALX1, ARHGAP21, AURKA, AXIN2, AXL, BAG3, BATF2, BCL2L1, BIRC2, BIRC7, BMI1, BMP2, BMP4, BMP7, BRCA1, BRF2,
BSG, C3, CA9, CAV1, CCL2, CCL20, CCL21, CCN2, CCN3, CCN5, CCND1, CCND2, CCR2, CCR7, CD14, CD24, CD44, CDH1, CDH2, CDKN1A, CDKN1B, CEACAM6, CEBPB, CGN, CKB,
CLDN1, CLDN4, CLU, COL1A1, CRIPTO, CSF2, CTNNB1, CTNNBIP1, CTNND1, CXCL12, CXCL14, CXCL8, CXCR4, DAB2, DAG1, DCLK1, DDR2, DEDD, DKK1, DVL2, EDN1, EDNRA, EED, EGF, EGFR,
EIF3E, EIF3I, EIF5A, ENO1, ERBB2, ERG, ESRP1, ETS1, ETV4, ETV5, EZR, FAS, FGF2, FGL2, FHL2, FLT1, FMNL2, FOXA1, FOXA2, FOXF1, FOXJ2, FOXM1, FOXQ1, FYN, FZD4,
GCNT2, GFER, GJA1, GKN1, GLI1, GPR32, GREM1, GRHL2, GSK3B, HBEGF, HDGF, HGF, HIF1A, HMGA2, HNRNPAB, HOTAIR, HRAS, HSF1, HSPA4, HSPA5, HSPA9, ICAM1, ID1, IDH1, IDH2,
IGFBP7, IL6, ILK, IRS1, IRS2, ITGA5, ITGAV, ITGB1, ITGB5, JUN, KCNN4, KLF17, KLF5, KLK10, L1CAM, LBX1, LHX2, LIN28A, LINC-ROR, LOXL2, LYN, MAP2K1, MAPK1, MAPK3, MAPK8,
MCAM, MIR101-1, MIR106B, MIR134, MIR148A, MIR150, MIR155, MIR17, MIR181A1, MIR200A, MIR200B, MIR200C, MIR203A, MIR205, MIR21, MIR217, MIR22, MIR221, MIR222, MIR26B, MIR27B, MIR30A, MIR34A, MIR375, MIR429,
MIR506, MIR520G, MIR661, MIR7-1, MIR888, MIRLET7D, MMP2, MMP9, MSN, MST1, MST1R, MTA1, MUC1, MUC4, MYC, NANOG, NBN, NDRG1, NDRG2, NECTIN1, NEDD9, NEWENTRY, NFKB1, NKX2-1, NOTCH1,
NOTCH2, NOX1, NRG1, NRP1, NTN1, ONECUT1, ONECUT2, OPRM1, PAK1, PALLD, PDCD4, PDGFB, PDGFD, PEBP1, PER2, PIAS4, PIK3C3, PIK3CG, PLAC8, PLAU, PLAUR, POMC, PPP2CA, PRKCA, PRKCD,
PROM1, PRRX1, PTEN, PTHLH, PTK2B, PTP4A3, PTTG1, RNH1, ROCK1, ROR1, RPS6KA3, SCD, SCUBE3, SDC1, SDC2, SDHAF2, SDHB, SERPINB4, SFRP1, SFRP5, SGPP1, SHOX2, SIRT1, SIX1, SKIL,
SKP2, SLC18A1, SLC22A1, SLC22A2, SLC22A3, SLC29A1, SLC29A4, SLC39A6, SMAD2, SMAD3, SMAD4, SMAD7, SNAI1, SNAI2, SOX17, SOX4, SPINT1, SPOCK1, SPRR2A, SPRY1, STARD10, STAT3, STIM1, TAF4B, TBX1,
TBX2, TBXT, TGFB1, TGFB2, TGFB3, TGFBR1, TGM2, TLR4, TMPRSS4, TNF, TNFAIP6, TNFSF11, TP53, TP63, TPM3, TRIM33, TRIM62, TUBA1B, TWIST1, TWIST2, USP9X, VHL, VIM, WASF3, WNT5A,
YY1, ZBTB33, ZEB1, ZEB2, ZNF217
